GO term: negative regulation of membrane hyperpolarization
Species: Homo sapiens
Database: Gene Ontology annotations
Description: Any process that stops, prevents or reduces the frequency, rate or extent of membrane hyperpolarization.
Identifier: GO:1902631
Synonyms: down regulation of membrane hyperpolarization; down-regulation of membrane hyperpolarization; downregulation of membrane hyperpolarization
Parent terms: is a negative regulation of biological process; is a regulation of membrane hyperpolarization
Regulates: negatively regulates membrane hyperpolarization
Aspect: biological process
Evidence codes: IEA electronic annotation

Genes annotated directly (1):
- SOD2 (superoxide dismutase 2): involved in, IEA
